Set: GOBP_NEGATIVE_REGULATION_OF_LIPOPOLYSACCHARIDE_MEDIATED_SIGNALING_PATHWAY
Species: Homo sapiens
Database: MSigDB 2026.2.Hs, GO biological process
Description: negative regulation of lipopolysaccharide-mediated signaling pathway
Exact source: GO:0031665

Members (17):
- ACOD1 (aconitate decarboxylase 1)
- CACTIN (cactin, spliceosome C complex subunit)
- CARD16 (caspase recruitment domain family member 16)
- CARD8 (caspase recruitment domain family member 8)
- DEFB114 (defensin beta 114)
- DEFB118 (defensin beta 118)
- IL37 (interleukin 37)
- LACRT (lacritin)
- LILRA2 (leukocyte immunoglobulin like receptor A2)
- LTF (lactotransferrin)
- NFKBIL1 (NFKB inhibitor like 1)
- PTPN6 (protein tyrosine phosphatase non-receptor type 6)
- SIGIRR (single Ig and TIR domain containing)
- SIRPA (signal regulatory protein alpha)
- SMAD3 (SMAD family member 3)
- TNFAIP3 (TNF alpha induced protein 3)
- TRIB1 (tribbles pseudokinase 1)
